Organism: Danio rerio
Source: Alliance of Genome Resources curated wild-type expression
Aspect: zebrafish anatomy

Genes expressed here (9):
- hoxa10b (homeobox A10b): (Segmentation:20-25 somites, RNA in situ) PMID:9425136; (Segmentation:10-13 somites, RNA in situ) PMID:9425136
- hoxa9a (homeobox A9a): (Segmentation:20-25 somites, RNA in situ) PMID:9425136; (Segmentation:10-13 somites, RNA in situ) PMID:9425136
- hoxb10a (homeobox B10a): (Segmentation:20-25 somites, RNA in situ) PMID:9425136; (Segmentation:10-13 somites, RNA in situ) PMID:9425136
- hoxb9a (homeobox B9a): (Segmentation:10-13 somites, RNA in situ) PMID:9425136; (Segmentation:20-25 somites, RNA in situ) PMID:9425136
- hoxc10a (homeobox C10a): (Segmentation:10-13 somites, RNA in situ) PMID:9425136; (Segmentation:20-25 somites, RNA in situ) PMID:9425136
- hoxc9a (homeobox C9a): (Segmentation:20-25 somites, RNA in situ) PMID:9425136; (Segmentation:10-13 somites, RNA in situ) PMID:9425136
- nkx2.2a (NK2 homeobox 2a): (Pharyngula:Prim-5, RNA in situ) PMID:17307034
- nkx6-1 (NK6 homeobox 1): (Pharyngula:Prim-5, RNA in situ) PMID:17307034
- pax6a (paired box 6a): (Pharyngula:Prim-5, RNA in situ) PMID:17307034

Further genes annotated to more specific terms (113):
anos1a, bcan, cadm1a, cadm1b, cadm2b, camk2a, camk2d1, camkvb, chrna3, ckbb, cldnk, clstn1, cntn1b, csrp1a, cxcr4b, dab1a, dab1b, dbx1a, dkk3a, dpysl2b, dpysl3, dpysl4, en1b, evx1, evx2,
gabra4, gabra5, gad1b, gad2, gata2a, gata3, gfra1b, gphna, gphnb, gria1a, gria1b, gria2a, gria2b, gria3b, gria4a, gsx1, hcrtr2, hmx2, hmx3a, hoxc1a, igsf21b, inab, irx3a, isl1a, isl2a,
isl2b, kcna1a, kcnab2b, lbx1a, lhx1a, lhx3, lhx4, lhx5, mafba, mdga1, mdga2a, mir34a, mnx1, mnx2b, nefma, nkx1-2b, nlgn4xa, nos1, nxph1, olig2, pappaa, pax2a, pax8, pcdh17, pcdh19,
pgk1, pkd1l2a, pkd2l1, prkcg, prkcq, pvalb7, reln, s100t, sb:cb11, scn8aa, sema3aa, sim1a, skor2, slc17a6a, slc17a6b, slc17a7a, slc6a5, sox1a, sox1b, sst1.1, syn1, syn2b, syn3, tal1, tal2,
tbx16, tbx2b, trpc3, trpc5a, trpc7b, txnb, ucn1, urp1, urp2, vldlr, vsx1, vsx2, zfyve26

Structure: CNS interneuron
Interneuron that is part of the central nervous system.
Identifier: ZFA:0009191
Synonyms: CNS interneurons
Parent terms: is a interneuron; is a CNS neuron (sensu Vertebrata)
Child terms with annotated genes: spinal cord interneuron (88); hindbrain interneuron (12); midbrain interneuron (1); reticulospinal neuron (28); CNS short range interneuron (19)
